# CD8 T cell effector memory, blood pelvis

Organism: Homo sapiens
Source: Human Reference Atlas ASCT+B tables
Organ: blood pelvis

Gene markers (6):
- GZMB (granzyme B)
- CCL4 (C-C motif chemokine ligand 4)
- CCL3 (C-C motif chemokine ligand 3)
- CD3D (CD3 delta subunit of T-cell receptor complex)
- HOPX (HOP homeobox)
- TRAC (T cell receptor alpha constant)

Protein markers (5):
CD8- CD4- CD45RA+ CD3+ CCR7-

Located in: Blood
